Schaffer collateral - CA1 synapse
Mus musculus, Gene Ontology annotations

A synapse between the Schaffer collateral axon of a CA3 pyramidal cell and a CA1 pyramidal cell.

Identifier: GO:0098685
Parent terms: is a synapse
Aspect: cellular component
Evidence codes: EXP inferred from experiment; IDA direct assay; IEA electronic annotation; IEP expression pattern; IMP mutant phenotype; ISO sequence orthology

Genes annotated directly (111):
- Rock1 (Rho-associated coiled-coil containing protein kinase 1): is active in, IDA PMID:30826947; IMP PMID:30826947 | located in, IEA
- Ina (internexin neuronal intermediate filament protein, alpha): is active in, IDA PMID:25869803; IMP PMID:25869803
- Gria2 (glutamate receptor, ionotropic, AMPA2 (alpha 2)): is active in, IDA PMID:29230056; IMP PMID:29230056; ISO
- Syp (synaptophysin): is active in, IDA PMID:10595519; IMP PMID:10595519
- Apbb1 (amyloid beta precursor protein binding family B member 1): is active in, IDA PMID:27734846; IMP PMID:27734846; ISO
- Iqsec1 (IQ motif and Sec7 domain 1): is active in, IDA PMID:20547133; IEP PMID:20547133; IMP PMID:20547133
- Adcy8 (adenylate cyclase 8): is active in, IDA PMID:10482244; IMP PMID:10482244
- Lrrc4c (leucine rich repeat containing 4C): is active in, IDA PMID:25411505
- Cadm1 (cell adhesion molecule 1): is active in, IDA PMID:21145003; IMP PMID:21145003; IDA PMID:26687224
- Lrfn2 (leucine rich repeat and fibronectin type III domain containing 2): is active in, IDA PMID:28604739; IMP PMID:28604739
- Chrm1 (cholinergic receptor, muscarinic 1, CNS): is active in, EXP PMID:26472558; IDA PMID:26472558; IMP PMID:26472558
- Rap2a (RAS related protein 2a): is active in, IEA; ISO
- Gsg1l (GSG1-like): is active in, IDA PMID:26932439; IMP PMID:26932439
- Apba1 (amyloid beta precursor protein binding family A member 1): is active in, IDA PMID:12547917; IMP PMID:12547917; IDA PMID:17167098; IMP PMID:17167098
- Lrrc4 (leucine rich repeat containing 4): is active in, IDA PMID:25411505
- Neto1 (neuropilin (NRP) and tolloid (TLL)-like 1): is active in, IDA PMID:28680963; IMP PMID:28680963
- Abr (active BCR-related gene): is active in, IDA PMID:20962234; IMP PMID:20962234
- Atg5 (autophagy related 5): is active in, IDA PMID:35115539; IMP PMID:35115539
- Notch1 (notch 1): is active in, IDA PMID:21315255; IMP PMID:21315255; IDA PMID:26635527; IMP PMID:26635527
- Prss12 (serine protease 12 neurotrypsin (motopsin)): is active in, IDA PMID:18230682
- Adcy1 (adenylate cyclase 1): is active in, IDA PMID:10482244; IMP PMID:10482244
- Snx27 (sorting nexin family member 27): is active in, IDA PMID:23524343; IEP PMID:23524343; IMP PMID:23524343
- Actb (actin, beta): is active in, IDA PMID:27840001; IMP PMID:27840001
- Tnr (tenascin R): is active in, IDA PMID:11377840; IMP PMID:11377840
- Wnt7a (WNT family member 7A): is active in, EXP PMID:26400647; IDA PMID:26400647; IMP PMID:26400647
- Itpr1 (inositol 1,4,5-trisphosphate receptor 1): is active in, EXP PMID:11117745; IDA PMID:11117745; IMP PMID:11117745
- Cacng3 (calcium channel, voltage-dependent, gamma subunit 3): is active in, IDA PMID:27076426
- Myo5b (myosin VB): is active in, IDA PMID:18984164; IMP PMID:18984164; ISO | located in, IEA
- P2rx3 (purinergic receptor P2X, ligand-gated ion channel, 3): is active in, IDA PMID:17074061; IMP PMID:17074061
- Pafah1b1 (platelet-activating factor acetylhydrolase, isoform 1b, subunit 1): is active in, IDA PMID:29150182; IMP PMID:29150182
- Actg1 (actin, gamma, cytoplasmic 1): is active in, IDA PMID:27840001; IMP PMID:27840001
- Akap12 (A kinase anchor protein 12): is active in, IDA PMID:23238728; IEP PMID:23238728; IMP PMID:23238728
- Rock2 (Rho-associated coiled-coil containing protein kinase 2): is active in, IDA PMID:18718479; IMP PMID:18718479; IDA PMID:30826947; IMP PMID:30826947 | located in, IEA
- Nrxn1 (neurexin I): is active in, IDA PMID:19036990; IMP PMID:19036990; IDA PMID:19822762; IMP PMID:19822762
- Cacng8 (calcium channel, voltage-dependent, gamma subunit 8): is active in, IDA PMID:17074043; IMP PMID:17074043; IDA PMID:27076426
- Dgki (diacylglycerol kinase, iota): is active in, IDA PMID:21119615; IMP PMID:21119615
- Stx3 (syntaxin 3): is active in, EXP PMID:23395379; IDA PMID:23395379; IEP PMID:23395379; IMP PMID:23395379
- Plcg1 (phospholipase C, gamma 1): is active in, IDA PMID:28138157; IMP PMID:28138157
- Epha4 (Eph receptor A4): is active in, IDA PMID:18410519; IEP PMID:18410519
- Adora2b (adenosine A2b receptor): is active in, EXP PMID:25704806; IDA PMID:25704806; IMP PMID:25704806
- Gipc1 (GIPC PDZ domain containing family, member 1): is active in, IDA PMID:16819522; IMP PMID:16819522; ISO
- Baiap2 (brain-specific angiogenesis inhibitor 1-associated protein 2): is active in, IDA PMID:19193906; IMP PMID:19193906
- Ube2i (ubiquitin-conjugating enzyme E2I): is active in, IDA PMID:25448527; IMP PMID:25448527
- Wnt5a (WNT family member 5A): is active in, IDA PMID:28069946; IMP PMID:28069946; ISO
- Plppr4 (phospholipid phosphatase related 4): is active in, IDA PMID:27453502; IMP PMID:27453502
- Dgkz (diacylglycerol kinase zeta): is active in, IDA PMID:19229292; IEP PMID:19229292; IMP PMID:19229292
- Bcr (BCR activator of RhoGEF and GTPase): is active in, IDA PMID:20962234; IMP PMID:20962234
- Ntng1 (netrin G1): is active in, IDA PMID:25411505 | located in, IEA
- Apba2 (amyloid beta precursor protein binding family A member 2): is active in, IDA PMID:17167098; IMP PMID:17167098
- Syn1 (synapsin I): is active in, IDA PMID:7902212; IMP PMID:7902212
- Fbxl20 (F-box and leucine-rich repeat protein 20): is active in, IDA PMID:17803915; IMP PMID:17803915
- Eea1 (early endosome antigen 1): is active in, IDA PMID:17113235
- Syn2 (synapsin II): is active in, IDA PMID:7777057; IMP PMID:7777057
- Ppp3ca (protein phosphatase 3, catalytic subunit, alpha isoform): is active in, IDA PMID:11257222; IMP PMID:11257222
- Nefh (neurofilament, heavy polypeptide): is active in, IDA PMID:25869803; IMP PMID:25869803
- Fmr1 (fragile X messenger ribonucleoprotein 1): is active in, IDA PMID:12032354; IMP PMID:12032354; ISO | located in, IEA
- Tubb2b (tubulin, beta 2B class IIB): is active in, IDA PMID:27594048; IMP PMID:27594048
- Adrb1 (adrenergic receptor, beta 1): is active in, EXP PMID:10595521; IDA PMID:10595521; IMP PMID:10595521
- Myo5c (myosin VC): located in, IEA
- Fyn (Fyn proto-oncogene, Src family tyrosine kinase): is active in, IDA PMID:1361685; IMP PMID:1361685
- Pfn2 (profilin 2): is active in, IDA PMID:17541406
- Ptpra (protein tyrosine phosphatase receptor type A): is active in, IDA PMID:12912911; IMP PMID:12912911
- Lrp8 (low density lipoprotein receptor-related protein 8, apolipoprotein e receptor): is active in, IDA PMID:16102539; IMP PMID:16102539
- Itgb1 (integrin beta 1 (fibronectin receptor beta)): is active in, IDA PMID:17065460; IMP PMID:17065460
- Efnb2 (ephrin B2): is active in, IDA PMID:11754836; IMP PMID:11754836
- Plat (plasminogen activator, tissue): is active in, IDA PMID:15486301; IMP PMID:15486301
- Grm1 (glutamate receptor, metabotropic 1): is active in, EXP PMID:11487615; IDA PMID:11487615
- Synpo (synaptopodin): is active in, IDA PMID:12928494; IMP PMID:12928494
- Grm5 (glutamate receptor, metabotropic 5): is active in, IDA PMID:11431513; IMP PMID:11431513
- Mapk9 (mitogen-activated protein kinase 9): is active in, IDA PMID:15816869; IMP PMID:15816869
- Nefl (neurofilament, light polypeptide): is active in, IDA PMID:25869803; IMP PMID:25869803
- Bsn (bassoon): is active in, IDA PMID:26793095; IMP PMID:26793095
- Myo9a (myosin IXa): is active in, IDA PMID:26834556; IEP PMID:26834556; IMP PMID:26834556
- Ppp3r1 (protein phosphatase 3, regulatory subunit B, alpha isoform (calcineurin B, type I)): is active in, IDA PMID:11733061; IMP PMID:11733061
- Slc9a6 (solute carrier family 9 (sodium/hydrogen exchanger), member 6): is active in, EXP PMID:31175985; IDA PMID:31175985; IMP PMID:31175985
- Dgkb (diacylglycerol kinase, beta): is active in, IDA PMID:20657643; IMP PMID:20657643
- Dcc (DCC netrin 1 receptor): is active in, IDA PMID:23291093; IEP PMID:23291093; IMP PMID:23291093
- Camk2a (calcium/calmodulin-dependent protein kinase II alpha): is active in, IDA PMID:17660813; IMP PMID:17660813
- Dtnbp1 (dystrobrevin binding protein 1): is active in, IDA PMID:16980328; IDA PMID:18504299; IMP PMID:18504299
- Plg (plasminogen): is active in, IDA PMID:15486301; IEP PMID:15486301; IMP PMID:15486301
- Cdh11 (cadherin 11): is active in, IDA PMID:10860580; IMP PMID:10860580
- Ptprd (protein tyrosine phosphatase receptor type D): is active in, IDA PMID:10856223; IMP PMID:10856223
- Gripap1 (GRIP1 associated protein 1): is active in, IDA PMID:28285821; IEP PMID:28285821; IMP PMID:28285821
- Cask (calcium/calmodulin dependent serine protein kinase): is active in, IDA PMID:17287346; IMP PMID:17287346
- Mapk8 (mitogen-activated protein kinase 8): is active in, IDA PMID:17284179; IMP PMID:17284179
- Ntng2 (netrin G2): is active in, IDA PMID:25411505; IMP PMID:25411505 | located in, IEA
- Mpp2 (membrane protein, palmitoylated 2 (MAGUK p55 subfamily member 2)): is active in, IDA PMID:26880549; IEP PMID:26880549; IMP PMID:26880549
- Gabrb1 (gamma-aminobutyric acid type A receptor subunit beta 1): is active in, EXP PMID:11498050; IDA PMID:11498050; IMP PMID:11498050
- Syngr1 (synaptogyrin 1): is active in, IDA PMID:10595519; IMP PMID:10595519
- Slc1a1 (solute carrier family 1 (neuronal/epithelial high affinity glutamate transporter, system Xag), member 1): is active in, IDA PMID:19923291; IMP PMID:19923291
- Gabbr1 (gamma-aminobutyric acid type B receptor subunit 1): is active in, EXP PMID:11498050; IDA PMID:11498050; IMP PMID:11498050
- Capzb (capping actin protein of muscle Z-line subunit beta): is active in, IDA PMID:20545768
- Hip1 (huntingtin interacting protein 1): is active in, IDA PMID:17928447; IMP PMID:17928447
- Dvl1 (dishevelled segment polarity protein 1): is active in, IDA PMID:26400647; IMP PMID:26400647
- Dpysl2 (dihydropyrimidinase-like 2): is active in, IDA PMID:27249678; IEP PMID:27249678; IMP PMID:27249678
- Prkar1b (protein kinase, cAMP dependent regulatory, type I beta): is active in, IDA PMID:7568030; IMP PMID:7568030; IDA PMID:9054501; IMP PMID:9054501
- Adgrl3 (adhesion G protein-coupled receptor L3): is active in, IDA PMID:30792275; IMP PMID:30792275
- Arhgdia (Rho GDP dissociation inhibitor alpha): is active in, IDA PMID:18829665; IMP PMID:18829665
- Cplx1 (complexin 1): is active in, IDA PMID:22284181; IMP PMID:22284181
- Shank1 (SH3 and multiple ankyrin repeat domains 1): is active in, IDA PMID:18272690; IEP PMID:18272690; IMP PMID:18272690
- Synj1 (synaptojanin 1): is active in, IDA PMID:10535736; IMP PMID:10535736
- Myo6 (myosin VI): is active in, IDA PMID:16819522; IMP PMID:16819522
- Cacng2 (calcium channel, voltage-dependent, gamma subunit 2): is active in, IDA PMID:27076426
- Ctnnb1 (catenin beta 1): is active in, IDA PMID:14622577; IMP PMID:14622577
- Kcnk2 (potassium channel, subfamily K, member 2): is active in, IDA PMID:31728930; IMP PMID:31728930
- Stx4a (syntaxin 4A (placental)): is active in, IDA PMID:29874582; IMP PMID:29874582; ISO | located in, IEA
- Ptprs (protein tyrosine phosphatase receptor type S): is active in, IDA PMID:22519304; IMP PMID:22519304; IDA PMID:32142410; IMP PMID:32142410
- Rhob (ras homolog family member B): is active in, IDA PMID:20203211; IMP PMID:20203211
- Ptn (pleiotrophin): is active in, IDA PMID:12093164; IMP PMID:12093164
- Anks1b (ankyrin repeat and sterile alpha motif domain containing 1B): is active in, IDA PMID:26085624; IEP PMID:26085624; IMP PMID:26085624
- L1cam (L1 cell adhesion molecule): is active in, IDA PMID:16537644; ISO | located in, IEA

Genes annotated directly: is active in, ISO (34):
- Adora3 (adenosine A3 receptor)
- Adrb2 (adrenergic receptor, beta 2)
- Arpc2 (actin related protein 2/3 complex, subunit 2)
- Cacna1b (calcium channel, voltage-dependent, N type, alpha 1B subunit)
- Cdc42 (cell division cycle 42)
- Cdk5 (cyclin dependent kinase 5)
- Ctnnd1 (catenin delta 1)
- Epn1 (epsin 1)
- Exoc4 (exocyst complex component 4)
- Ghrl (ghrelin)
- Gng7 (guanine nucleotide binding protein (G protein), gamma 7)
- Gsk3b (glycogen synthase kinase 3 beta)
- Iqsec2 (IQ motif and Sec7 domain 2)
- Mmp9 (matrix metallopeptidase 9)
- Myo5a (myosin VA)
- Ncam1 (neural cell adhesion molecule 1)
- Nptn (neuroplastin)
- P2rx2 (purinergic receptor P2X, ligand-gated ion channel, 2)
- Pde4a (phosphodiesterase 4A, cAMP specific)
- Pfn1 (profilin 1)
- Picalm (phosphatidylinositol binding clathrin assembly protein)
- Ppfia1 (protein tyrosine phosphatase, receptor type, f polypeptide (PTPRF), interacting protein (liprin), alpha 1)
- Prkcz (protein kinase C, zeta)
- Ptk2b (PTK2 protein tyrosine kinase 2 beta)
- Ralbp1 (ralA binding protein 1)
- Rnf216 (ring finger protein 216)
- Sh3gl1 (SH3-domain GRB2-like 1)
- Sh3gl2 (SH3-domain GRB2-like 2)
- Slc6a7 (solute carrier family 6 (neurotransmitter transporter, L-proline), member 7)
- Snap91 (synaptosomal-associated protein 91)
- Stat3 (signal transducer and activator of transcription 3)
- Stxbp5 (syntaxin binding protein 5 (tomosyn))
- Syt11 (synaptotagmin XI)
- Trio (triple functional domain (PTPRF interacting))

Genes annotated directly: is active in, ISO; IEA (13):
Calm1, Calm2, Rala, Ghsr, Slc30a1, Calm3, Epha7, Stx1a, Slc16a7, Rab11a, Pcdh8, Lrrtm2, Prkci
